ZNF789 (zinc finger protein 789)
Homo sapiens, ChEA3 tissue library, all tissues

Content: genes co-expressed with the factor in samples of this tissue

Co-expressed genes (300):
TRIM73 ZBTB8B PLA2G10 MPV17L PCDHGB8P PDCD6IPP2 ZNF506 ZNF556 FBXO27 RPS6KA5 ZNF814 TCF23 TSLIG3C ZNF891 AP4S1 PKD1L2 POLR2J3 RP11-307A17.2 ASB18 AOC4P CA5A ZNF383 GTF2IRD2 OLA1P3 C2orf92
CHST12 WTIP TSPAN10 RPAP2 SPRYD4 ZNF665 ZNF347 C15orf40 YWHAQP5 ZNF587 TMEM212 ZNF713 C2orf81 ADAMTSL3 HCAR1 SLC35E3 CFAP97D1 NPFFR1 CLN5 FBXO48 ACOT11 GK5 ZNF431 C5AR2 ZNF445
RP5-1000K24.2 RPL8P2 F2RL3 C4orf36 WDPCP RDH13 FAM221A MDM4 LDHAL6CP ZNF70 ASB3 CYSLTR1 RPS12P2 MCF2L2 HELB P2RX5-TAX1BP3 ZNF169 ADGRD2 BLOC1S6 FTO CCDC122 ZNF793 CROCCP3 ZBTB8A TMEM192
ZNF8 ZDHHC15 FAM241A LRRC57 PDE6A AC156455.2 METTL2B RP11-169L17.3 CDKL5 HMGB1P8 GABPB2 RAD51D ZNF791 CMB9-22P13.1 HTN1 SCAND2P CATSPERG SFXN2 ATP6V0A2 ZNF675 MORN3 AL023806.1 HINFP ZNF26 FAAP24
RPL17P49 CCDC30 SLC26A8 BCAS4 FAM228B RP11-10O17.1 USHBP1 DMAC2L TMEM45A ORC4 LINC02898 LHFPL5 XPNPEP3 LINC02210 HLA-L GSTO2 CCDC142 ZNF486 CATSPER2 RP11-15G8.1 PCDHA4 FSIP2 ZNF519 SEPTIN7P2 FRK
PEX26 CYB5R5 KB-1582A10.1 OR7D2 DHODH CSPG4P12 ADRA1A AP006285.1 AP006285.2 ZC3H6 CLLU1 MORC4 ZNF785 TMC1 KIAA1328 DDX50P1 PCSK7 ZNF774 ZDHHC24 INTU ZNF568 CYP27C1 RP11-74M13.4 PCDHGA8 PDE12
CHRNB4 OPA3 TBXA2R PDZD7 ACBD7 CRX ZNF726 OPRD1 HEMK1 HYPK CCDC125 USP8 ZNF674 TBX6 DPY19L2P2 WHAMMP3 ZNF37BP COX18 ZBTB25 N4BP2L2 IZUMO2 CARD14 XRCC2 AC016712.1 AGO3
MIPOL1 MSH5 PAAF1 SAG SH2D3A RP11-286N22.8 ATP9B LRIG2 DMBT1L1 ZNF621 METTL21A RP11-566K19.12 PDE4C LYPD5 CTC-281F24.3 MYCBPAP RP11-2I17.1 HAP1 NEDD4 CCDC150 TIGD1 ORAI2 CATSPERB AP003068.18 ZNF766
STOML1 TRAPPC2 PSPN CFAP74 TMEM213 ZNF583 SPIRE2 FAM47E DAPK2 RP11-111M22.2 NUGGC ZNF626 TCEANC2 SMAD2 DRC8 MBD5 EP400P1 ASTN2 IL12RB1 KCNE4 RP11-153M7.3 ZNF99 ODF2L CNR2 ZKSCAN3
DISP2 GATD1 SEC14L6 GNRHR2 C12orf76 CFAP54 CCNB3P1 TMEM266 MED17 CEACAM22P RP11-252A24.2 SPATA6L ZNF570 CMC2 RP11-339B9.1 SLC25A16 INPP5B AC005176.2 ZC3H11D TMEM105 MPLKIP GUSBP2 GRTP1 PRR3 ZNF850
DUSP28 ABRAXAS1 WDR97 SLC27A5 DAND5 CFAP69 TERB1 ZNF527 ZNF557 RP11-680E19.1 RBM28 KLB RP11-586D19.1 MAPKAPK5 ZNF471 MTFMT CABP4 FOXL2NB SUZ12P1 RPL32P3 ANKRD36B KCNG4 FUT2 TRUB2 PRSS27
KPNA5 POU5F2 CRYBB2P1 EPB41L4A SULT1B1 ZNF264 PRR19 ASPA RP11-455G16.1 EFCAB3 SLC9A4 AC073333.1 EXOSC6 RILPL1 PGBD4 ZNF670-ZNF695 REL ANKS3 DOCK8-AS1 STMND1 TAF8 FBXL20 C2CD3 KCNV1 IGHVII-30-43
